# positive regulation of cardiac muscle hypertrophy in response to stress (GO:1903244)

Organism: Mus musculus
Source: miEAA, GO Annotations indirect mature

microRNAs (4):
- mmu-miR-26a-5p
- mmu-miR-30e-5p
- mmu-miR-499-5p
- mmu-miR-451a
